increased anti-double stranded DNA antibody level
Mus musculus, Mouse Genome Informatics, Mammalian Phenotype annotations of single-gene genotypes

increase in the level of antibodies that recognize double stranded DNA

Identifier: MP:0004762
Synonyms: increased dsDNA antibody level
Parent terms: is a increased anti-nuclear antigen antibody level

Genes whose perturbation gives this phenotype (67):
- Bcl2l11 (BCL2 like 11): Bcl2l11<tm1.1Ast>/Bcl2l11<tm1.1Ast> PMID:18275831
- Tcra (T cell receptor alpha chain): Tcra<tm1Mjo>/Tcra<tm1Mjo> PMID:8208291
- Fcmr (Fc fragment of IgM receptor): Fcmr<tm1Ohno>/Fcmr<tm1Ohno> PMID:22984178
- Lyn (Lyn proto-oncogene, Src family tyrosine kinase): Lyn<tm1Sor>/Lyn<tm1Sor> PMID:9252121; Lyn<tm1Tya>/Lyn<tm1Tya> PMID:7584145; Lyn<tm1Ard>/Lyn<tm1Ard> PMID:20512127; 5 more
- Rnf128 (ring finger protein 128): Rnf128<tm1Cdon>/Rnf128<tm1Cdon> PMID:20493730
- Nfe2l2 (nuclear factor, erythroid derived 2, like 2): Nfe2l2<tm1Mym>/Nfe2l2<tm1Mym> PMID:11576348; Nfe2l2<tm1Ywk>/Nfe2l2<tm1Ywk> PMID:20692336
- Rassf5 (Ras association (RalGDS/AF-6) domain family member 5): Rassf5<tm1Kina>/Rassf5<tm1Kina> PMID:21194982
- Cd72 (CD72 antigen): Cd72<tm1Tsub>/Cd72<tm1Tsub> PMID:23616572
- Il6st (interleukin 6 signal transducer): Il6st<tm1Thir>/Il6st<tm1Thir> PMID:12370259
- Havcr1 (hepatitis A virus cellular receptor 1): Havcr1<tm1Kuch>/Havcr1<tm1Kuch> PMID:22773818
- Cr2 (complement receptor 2): Cr2<tm1Crr>/Cr2<tm1Crr> PMID:11067882
- Blnk (B cell linker): Blnk<tm1Dkit>/Blnk<tm1Dkit> PMID:15528332
- Mta2 (metastasis-associated gene family, member 2): Mta2<tm1.1Yzha>/Mta2<tm1.1Yzha> PMID:18353770
- Apoe (apolipoprotein E): Apoe<tm1Unc>/Apoe<tm1Unc> PMID:18325838
- Pik3c2a (phosphatidylinositol-4-phosphate 3-kinase catalytic subunit type 2 alpha): Pik3c2a<Gt(OST288105)Lex>/Pik3c2a<Gt(OST288105)Lex> PMID:20974805
- Mfge8 (milk fat globule EGF and factor V/VIII domain containing): Mfge8<tm1Osa>/Mfge8<tm1Osa> PMID:23443560
- Cd1d1 (CD1d1 antigen): Cd1d1<tm1Luc>/Cd1d1<tm1Luc> PMID:12902521
- Ifih1 (interferon induced with helicase C domain 1): Ifih1<Rgsc422>/Ifih1<+> PMID:24530055
- Fen1 (flap structure specific endonuclease 1): Fen1<tm3.1Bhsh>/Fen1<tm3.1Bhsh> PMID:17589521; Fen1<tm3.1Bhsh>/Fen1<+> PMID:17589521
- Traf3ip2 (TRAF3 interacting protein 2): Traf3ip2<tm1.1Lix>/Traf3ip2<tm1.1Lix> PMID:15485634; Traf3ip2<tm1.1Lix>/Traf3ip2<tm1.1Lix> PMID:22585710
- Cybb (cytochrome b-245, beta polypeptide): Cybb<tm1Din>/Cybb<tm1Din> PMID:27096368
- Dtx1 (deltex 1, E3 ubiquitin ligase): Dtx1<tm1.2Mzl>/Dtx1<tm1.2Mzl> PMID:19592273
- Esr1 (estrogen receptor 1 (alpha)): Esr1<tm1Ksk>/Esr1<tm1Ksk> PMID:14745006
- Ncf2 (neutrophil cytosolic factor 2): Ncf2<tm1b(EUCOMM)Wtsi>/Ncf2<tm1b(EUCOMM)Wtsi> PMID:28471497; Ncf2<tm1b(EUCOMM)Wtsi>/Ncf2<+> PMID:28471497
- E2f2 (E2F transcription factor 2): E2f2<tm1Zubi>/E2f2<tm1Zubi> PMID:11754817
- Rc3h1 (RING CCCH (C3H) domains 1): Rc3h1<san>/Rc3h1<san> PMID:15917799
- Il2rb (interleukin 2 receptor, beta chain): Il2rb<tm1Mak>/Il2rb<tm1Mak> PMID:12196288
- Ro60 (Ro60, Y RNA binding protein): Ro60<tm1Woln>/Ro60<tm1Woln> PMID:12788971
- H2-Ab1 (histocompatibility 2, class II antigen A, beta 1): H2-Ab1<bm12>/H2-Ab1<bm12> PMID:2358682
- Tnfrsf13b (tumor necrosis factor receptor superfamily, member 13b): Tnfrsf13b<tm1Vmd>/Tnfrsf13b<tm1Vmd> PMID:12594954
- Ighg1 (immunoglobulin heavy constant gamma 1 (G1m marker)): Ighg1<em1Wliu>/Ighg1<em1Wliu> PMID:30287618
- Pgap3 (post-GPI attachment to proteins 3): Pgap3<tm1.1Ymra>/Pgap3<tm1.1Ymra> PMID:23864655
- Mir146 (microRNA 146): Mir146<tm2.1Bal>/Mir146<tm2.1Bal> PMID:21555486
- Igh-J (immunoglobulin heavy chain, joining region): Igh-J<tm2(3H9-VDJ*)Mwg>/Igh-J<+> PMID:11754816; Igh-J<tm3(3H9-VDJ*)Mwg>/Igh-J<tm3(3H9-VDJ*)Mwg> PMID:11754816; Igh-J<tm2(3H9-VDJ*)Mwg>/Igh-J<+> PMID:12486097; 1 more
- Dnase1 (deoxyribonuclease I): Dnase1<tm2092.1Arte>/Dnase1<tm2092.1Arte> PMID:30758851
- Cdkn1a (cyclin dependent kinase inhibitor 1A): Cdkn1a<tm1Led>/Cdkn1a<tm1Led> PMID:11970874; Cdkn1a<tm1Tyj>/Cdkn1a<tm1Tyj> PMID:10655105
- Tlr7 (toll-like receptor 7): Tlr7<em2Anu>/Tlr7<+> PMID:35477763; Tlr7<em2Anu>/Y PMID:35477763
- Ptpn22 (protein tyrosine phosphatase, non-receptor type 22 (lymphoid)): Ptpn22<tm1.1Draw>/Ptpn22<tm1.1Draw> PMID:23619366; Ptpn22<tm1.1Draw>/Ptpn22<+> PMID:23619366
- Cd22 (CD22 antigen): Cd22<tm1Msn>/Cd22<tm1Msn> PMID:10209047
- Lat (linker for activation of T cells): Lat<tm1.1Lov>/Lat<tm1.1Lov> PMID:17081783
- Timd4 (T cell immunoglobulin and mucin domain containing 4): Timd4<tm1Kuch>/Timd4<tm1Kuch> PMID:20368430; Timd4<tm1Kuch>/Timd4<tm1Kuch> PMID:27096368
- Nlrp3 (NLR family, pyrin domain containing 3): Nlrp3<tm1Wstr>/Nlrp3<+> PMID:19501001
- Was (Wiskott-Aldrich syndrome): Was<tm1Sbs>/Was<tm1Sbs> PMID:19805221; Was<tm1Itl>/Was<tm1Itl> PMID:19805221; Was<tm1Itl>/Y PMID:19805221; 5 more
- C9orf72 (C9orf72, member of C9orf72-SMCR8 complex): C9orf72<tm1Eggn>/C9orf72<tm1Eggn> PMID:27412785; C9orf72<tm1.1Eggn>/C9orf72<tm1.1Eggn> PMID:27412785; C9orf72<em1Eggn>/C9orf72<em1Eggn> PMID:27412785
- Tlr8 (toll-like receptor 8): Tlr8<tm1Vlcg>/Tlr8<tm1Vlcg> PMID:20811154
- Lig4 (ligase IV, DNA, ATP-dependent): Lig4<tm2.1Fwa>/Lig4<tm2.1Fwa> PMID:20133615
- Grk6 (G protein-coupled receptor kinase 6): Grk6<tm1.1Mca>/Grk6<tm1.1Mca> PMID:23443560
- Fgl1 (fibrinogen-like protein 1): Fgl1<tm1b(EUCOMM)Hmgu>/Fgl1<tm1b(EUCOMM)Hmgu> PMID:30580966
- Tbc1d10c (TBC1 domain family, member 10c): Tbc1d10c<tm1.2Psou>/Tbc1d10c<tm1.2Psou> PMID:23109291
- Mims2 (mitochondrial inner membrane scaffold 2): Fam210b<em1Cya>/Fam210b<em1Cya> PMID:39000360
- Gadd45a (growth arrest and DNA-damage-inducible 45 alpha): Gadd45a<tm1Ajf>/Gadd45a<tm1Ajf> PMID:11970874
- Lat2 (linker for activation of T cells family, member 2): Lat2<tm1Wz>/Lat2<tm1Wz> PMID:17081783
- Fcgr2b (Fc receptor, IgG, low affinity IIb): Fcgr2b<tm1Kgcs>/Fcgr2b<+> PMID:23109709
- Pkn1 (protein kinase N1): Pkn1<tm1Kik>/Pkn1<tm1Kik> PMID:23223530
- Fasl (Fas ligand): Fasl<gld>/Fasl<gld> PMID:6693832; Fasl<tm1.1Ast>/Fasl<tm1.1Ast> PMID:19794494
- Mir210 (microRNA 210): Mir210<tm1.1Wtsi>/Mir210<tm1.1Wtsi> PMID:23960236
- Tnip1 (TNFAIP3 interacting protein 1): Tnip1<tm1.1Pcoh>/Tnip1<tm1.1Pcoh> PMID:21606507; Tnip1<tm1.1Pcoh>/Tnip1<+> PMID:21606507; Tnip1<Gt(E059E05)Wrst>/Tnip1<Gt(E059E05)Wrst> PMID:22011580; 1 more
- Ptprc (protein tyrosine phosphatase receptor type C): Ptprc<tm1Weis>/Ptprc<+> PMID:11163182; Ptprc<tm1Weis>/Ptprc<tm1Weis> PMID:11163182
- Zc3h12a (zinc finger CCCH type containing 12A): Zc3h12a<tm1Aki>/Zc3h12a<tm1Aki> PMID:19322177
- Rubcn (RUN domain and cysteine-rich domain containing, Beclin 1-interacting protein): Rubcn<em1Dgre>/Rubcn<em1Dgre> PMID:27096368
- Ighm (immunoglobulin heavy constant mu): Ighm<tm1Msn>/Ighm<tm1Msn> PMID:10748243
- Tank (TRAF family member-associated Nf-kappa B activator): Tank<tm1Aki>/Tank<tm1Aki> PMID:19668221
- Trex1 (three prime repair exonuclease 1): Trex1<tm1.1Fwpe>/Trex1<tm1.1Fwpe> PMID:25848017
- Fas (Fas cell surface death receptor): Fas<tm1Osa>/Fas<tm1Osa> PMID:8700897; Fas<lpr>/Fas<lpr> PMID:12486097; Fas<lpr>/Fas<lpr> PMID:15265950; 5 more
- Ikzf3 (IKAROS family zinc finger 3): Ikzf3<tm1Kge>/Ikzf3<tm1Kge> PMID:12574333
- Tyrobp (TYRO protein tyrosine kinase binding protein): Tyrobp<tm1Ttk>/Tyrobp<tm1Ttk> PMID:21727189
- C4b (complement C4B): C4b<tm1Crr>/C4b<tm1Crr> PMID:11067882
